vestibulocochlear nerve formation
Gallus gallus, Gene Ontology annotations

The process that gives rise to the vestibulocochlear nerve. This process pertains to the initial formation of a structure from unspecified parts. This sensory nerve innervates the membranous labyrinth of the inner ear. The vestibular branch innervates the vestibular apparatus that senses head position changes relative to gravity. The auditory branch innervates the cochlear duct, which is connected to the three bony ossicles which transduce sound waves into fluid movement in the cochlea.

Identifier: GO:0021650
Parent terms: is a cranial nerve formation; part of vestibulocochlear nerve morphogenesis
Aspect: biological process
Evidence codes: IEA electronic annotation; IMP mutant phenotype

Genes annotated directly (2):
- ATP8B1 (ATPase phospholipid transporting 8B1): involved in, IEA
- IGF1 (insulin like growth factor 1): involved in, IMP PMID:14550788
